sickle cell disease
Danio rerio, Alliance of Genome Resources disease annotations

A blood protein disease that is characterized by chronic hemolytic anemia and intermittent vaso-occlusive events that result in tissue ischemia leading to acute and chronic pain as well as organ damage that can affect any organ system, resulting from the replacement of one of the beta-globin subunits in hemoglobin with atypical hemoglobin molecules called hemoglobin S which can distort red blood cells into a sickle or crescent shape. Sickle cell disease subtypes should include a detailed genotypic description for the hemoglobin molecules (e.g., Hb S/S, Hb S/C, Hb S/β0-thalassemia).

Identifier: DOID:0081445
Synonyms: HB SS DISEASE; sickle cell diseases; sickle cell disorder; sickle cell disorders
Parent terms: is a hemoglobinopathy; is a blood protein disease
Child terms with annotated genes: sickle cell anemia (73)
Evidence codes: IEA electronic annotation

Associated genes (2):
- hp (haptoglobin): marker via orthology, IEA based on HP (Hsa)
- hbba2 (hemoglobin, beta adult 2): implicated via orthology, IEA based on HBB (Hsa)

Further genes annotated to more specific terms (72):
- mhc2dcb (major histocompatibility complex class II DCB gene)
- apoba (apolipoprotein Ba)
- hbbe1.2 (hemoglobin beta embryonic-1.2)
- si:zfos-411a11.2 (si:zfos-411a11.2)
- hbbe1.1 (hemoglobin beta embryonic-1.1)
- gch1 (GTP cyclohydrolase 1)
- pgfb (placental growth factor b)
- mhc2dab (major histocompatibility complex class II DAB gene)
- c3a.6 (complement C3a, tandem duplicate 6)
- slc4a1b (solute carrier family 4 member 1b (Diego blood group))
- c3a.2 (complement C3a, tandem duplicate 2)
- bcl11aa (BCL11 transcription factor A a)
- pecam1b (platelet and endothelial cell adhesion molecule 1b)
- tnfa (tumor necrosis factor a (TNF superfamily, member 2))
- tnfb (tumor necrosis factor b (TNF superfamily, member 2))
- hbbe1.3 (hemoglobin, beta embryonic 1.3)
- hbaa1 (hemoglobin, alpha adult 1)
- cttn (cortactin)
- hbl1 (hexose-binding lectin 1)
- gch2 (GTP cyclohydrolase 2)
- hbbe2 (hemoglobin beta embryonic-2)
- hmox1a (heme oxygenase 1a)
- hbaa2 (hemoglobin, alpha adult 2)
- cyp2y3 (cytochrome P450, family 2, subfamily Y, polypeptide 3)
- hbl2 (hexose-binding lectin 2)
- alad (aminolevulinate dehydratase)
- bfb (complement component bfb)
- hbl4 (hexose-binding lectin 4)
- cfb (complement factor B)
- c3a.3 (complement C3a, tandem duplicate 3)
- ba1l (ba1 globin, like)
- gpx1a (glutathione peroxidase 1a)
- mthfr (methylenetetrahydrofolate reductase (NAD(P)H))
- hbba1.2 (hemoglobin, beta adult 1.2)
- gstm.1 (glutathione S-transferase mu, tandem duplicate 1)
- tgfb1b (transforming growth factor, beta 1b)
- vegfaa (vascular endothelial growth factor Aa)
- gstm.2 (glutathione S-transferase mu tandem duplicate 2)
- hbbe3 (hemoglobin beta embryonic-3)
- cfbl (complement factor b, like)
- hbae4 (hemoglobin alpha embryonic-4)
- mhc2dbb (major histocompatibility complex class II DBB gene)
- apobb.1 (apolipoprotein Bb, tandem duplicate 1)
- mhc2d8.45b1 (major histocompatibility complex class II d8.45b1)
- hbba1 (hemoglobin, beta adult 1)
- gpx1b (glutathione peroxidase 1b)
- hmox1b (heme oxygenase 1b)
- c3b.1 (complement C3b, tandem duplicate 1)
- hmbsb (hydroxymethylbilane synthase, b)
- mbl2 (mannose binding lectin 2)
- gstt1a (glutathione S-transferase theta 1a)
- cd40lg (CD40 ligand)
- mhc2dgb (major histocompatibility complex class II DGB gene)
- apobb.2 (apolipoprotein Bb, tandem duplicate 2)
- hmbsa (hydroxymethylbilane synthase a)
- bcl11ab (BCL11 transcription factor A b)
- vegfab (vascular endothelial growth factor Ab)
- c3a.4 (complement C3a, tandem duplicate 4)
- cd36 (CD36 molecule (CD36 blood group))
- c3a.1 (complement C3a, tandem duplicate 1)
- nppb (natriuretic peptide B)
- f3a (coagulation factor III, tissue factor a)
- gstt1b (glutathione S-transferase theta 1b)
- pecam1a (platelet and endothelial cell adhesion molecule 1a)
- pgfa (placental growth factor a)
- f2 (coagulation factor II, thrombin)
- pon1 (paraoxonase 1)
- f3b (coagulation factor III, tissue factor b)
- c3b.2 (complement C3b, tandem duplicate 2)
- tgfb1a (transforming growth factor, beta 1a)
- hk1 (hexokinase 1)
- slc4a1a (solute carrier family 4 member 1a (Diego blood group))
